Organism: Homo sapiens
Source: miEAA, GO Annotations indirect mature

microRNAs (1157):
hsa-miR-30c-1-3p, hsa-miR-6720-5p, hsa-miR-5189-3p, hsa-miR-548az-5p, hsa-miR-6749-3p, hsa-miR-324-3p, hsa-miR-144-3p, hsa-miR-4286, hsa-miR-5586-3p, hsa-miR-142-3p, hsa-miR-4632-5p, hsa-miR-2467-5p, hsa-miR-506-3p, hsa-miR-181c-3p, hsa-miR-107, hsa-miR-449b-5p, hsa-miR-513a-3p, hsa-miR-519e-3p, hsa-miR-4719, hsa-miR-548ay-3p, hsa-miR-146b-5p, hsa-miR-125b-5p, hsa-miR-548t-3p, hsa-miR-4426, hsa-miR-5001-5p,
hsa-miR-6849-3p, hsa-miR-1288-5p, hsa-miR-296-5p, hsa-miR-6762-5p, hsa-miR-519d-5p, hsa-miR-4639-3p, hsa-miR-548c-3p, hsa-miR-5699-5p, hsa-miR-6131, hsa-miR-143-5p, hsa-miR-4270, hsa-miR-340-5p, hsa-miR-3938, hsa-miR-3920, hsa-miR-3163, hsa-miR-548bb-3p, hsa-miR-2355-3p, hsa-miR-3664-3p, hsa-miR-3622a-5p, hsa-miR-3613-3p, hsa-miR-920, hsa-miR-6780b-5p, hsa-miR-3609, hsa-miR-206, hsa-miR-451a,
hsa-miR-4634, hsa-miR-4275, hsa-miR-877-3p, hsa-miR-4786-5p, hsa-miR-4328, hsa-miR-365a-3p, hsa-miR-505-5p, hsa-miR-4645-3p, hsa-miR-1304-3p, hsa-miR-548d-3p, hsa-miR-548aa, hsa-miR-548j-3p, hsa-miR-548s, hsa-miR-18a-5p, hsa-miR-664b-3p, hsa-miR-17-5p, hsa-miR-3150b-3p, hsa-miR-3156-3p, hsa-miR-875-3p, hsa-miR-4659a-3p, hsa-miR-215-5p, hsa-miR-140-5p, hsa-miR-5690, hsa-miR-3152-3p, hsa-miR-133b,
hsa-miR-1231, hsa-miR-3692-3p, hsa-miR-3922-5p, hsa-miR-6773-3p, hsa-miR-3911, hsa-miR-1245b-5p, hsa-miR-122b-3p, hsa-miR-877-5p, hsa-miR-548aq-3p, hsa-miR-4447, hsa-miR-218-2-3p, hsa-miR-6807-5p, hsa-miR-16-5p, hsa-miR-3196, hsa-miR-3692-5p, hsa-miR-93-5p, hsa-miR-4652-5p, hsa-miR-4306, hsa-miR-4665-5p, hsa-miR-4768-3p, hsa-miR-892c-5p, hsa-miR-584-3p, hsa-miR-3166, hsa-miR-6809-3p, hsa-miR-758-5p,
hsa-miR-2392, hsa-miR-5580-3p, hsa-miR-3918, hsa-miR-3913-5p, hsa-miR-4300, hsa-miR-2053, hsa-miR-4700-5p, hsa-miR-6808-5p, hsa-miR-4755-5p, hsa-miR-6893-3p, hsa-miR-1-3p, hsa-miR-371a-5p, hsa-miR-4283, hsa-miR-6780a-5p, hsa-miR-6856-5p, hsa-miR-659-3p, hsa-miR-6499-3p, hsa-miR-483-5p, hsa-miR-3681-3p, hsa-miR-30a-3p, hsa-miR-548ar-3p, hsa-miR-7162-3p, hsa-miR-143-3p, hsa-miR-3175, hsa-miR-3128,
hsa-miR-421, hsa-miR-520b-3p, hsa-miR-2681-5p, hsa-miR-6865-3p, hsa-miR-4750-3p, hsa-miR-511-3p, hsa-miR-4487, hsa-miR-455-3p, hsa-miR-4724-3p, hsa-miR-548am-3p, hsa-miR-6854-5p, hsa-miR-4284, hsa-miR-4649-3p, hsa-miR-6077, hsa-miR-5008-5p, hsa-miR-4780, hsa-miR-5088-3p, hsa-miR-4478, hsa-miR-548f-5p, hsa-miR-3934-5p, hsa-miR-485-5p, hsa-miR-409-3p, hsa-miR-302a-3p, hsa-miR-4797-5p, hsa-miR-4480,
hsa-miR-656-3p, hsa-miR-33b-3p, hsa-miR-4520-3p, hsa-miR-3916, hsa-miR-342-3p, hsa-miR-208a-3p, hsa-miR-23a-3p, hsa-miR-1268a, hsa-miR-3188, hsa-miR-7159-5p, hsa-miR-3652, hsa-miR-6512-3p, hsa-miR-502-3p, hsa-miR-185-5p, hsa-miR-129-5p, hsa-miR-618, hsa-let-7e-5p, hsa-miR-1273h-5p, hsa-miR-8057, hsa-miR-4728-5p, hsa-miR-130a-3p, hsa-miR-6783-5p, hsa-miR-1277-5p, hsa-miR-29a-3p, hsa-miR-6878-5p,
hsa-miR-6768-3p, hsa-miR-573, hsa-miR-20b-5p, hsa-miR-31-5p, hsa-miR-155-5p, hsa-miR-5582-5p, hsa-miR-6124, hsa-miR-7158-3p, hsa-miR-3126-5p, hsa-miR-26b-5p, hsa-miR-3141, hsa-miR-4301, hsa-miR-4692, hsa-miR-193a-5p, hsa-miR-4711-3p, hsa-miR-6758-5p, hsa-miR-6507-5p, hsa-miR-367-5p, hsa-miR-1180-3p, hsa-miR-1323, hsa-miR-6791-5p, hsa-miR-4514, hsa-miR-127-5p, hsa-miR-4756-5p, hsa-miR-578,
hsa-miR-501-5p, hsa-miR-944, hsa-miR-450a-1-3p, hsa-miR-4725-3p, hsa-miR-153-5p, hsa-miR-6753-5p, hsa-miR-6505-5p, hsa-miR-4436b-3p, hsa-miR-4439, hsa-miR-6778-5p, hsa-miR-496, hsa-miR-509-5p, hsa-miR-378h, hsa-miR-4699-3p, hsa-miR-6090, hsa-miR-4513, hsa-miR-6757-3p, hsa-miR-1272, hsa-miR-133a-5p, hsa-miR-5193, hsa-miR-4714-3p, hsa-miR-4733-5p, hsa-miR-6820-5p, hsa-miR-561-5p, hsa-miR-548aj-3p,
hsa-miR-6894-3p, hsa-miR-767-5p, hsa-miR-4517, hsa-miR-6851-3p, hsa-miR-155-3p, hsa-miR-3664-5p, hsa-miR-6825-5p, hsa-miR-3074-5p, hsa-miR-7111-5p, hsa-miR-96-5p, hsa-miR-6758-3p, hsa-miR-504-3p, hsa-miR-101-3p, hsa-miR-211-5p, hsa-miR-4732-3p, hsa-miR-424-5p, hsa-miR-616-5p, hsa-miR-19b-3p, hsa-miR-602, hsa-miR-1260a, hsa-miR-571, hsa-miR-492, hsa-miR-183-5p, hsa-miR-214-3p, hsa-miR-4516,
hsa-miR-4494, hsa-miR-3154, hsa-miR-6778-3p, hsa-miR-5196-3p, hsa-miR-495-5p, hsa-miR-6503-3p, hsa-miR-4755-3p, hsa-miR-4651, hsa-miR-4742-3p, hsa-miR-429, hsa-miR-548ap-3p, hsa-miR-564, hsa-miR-4526, hsa-miR-612, hsa-miR-548u, hsa-miR-27a-3p, hsa-miR-140-3p, hsa-miR-3690, hsa-miR-1233-5p, hsa-miR-6509-3p, hsa-miR-6884-5p, hsa-miR-6752-3p, hsa-miR-6814-5p, hsa-miR-4736, hsa-miR-583,
hsa-miR-373-3p, hsa-miR-378e, hsa-miR-524-3p, hsa-miR-759, hsa-miR-4789-5p, hsa-miR-448, hsa-miR-548a-3p, hsa-miR-345-3p, hsa-miR-8082, hsa-miR-4789-3p, hsa-miR-1247-3p, hsa-miR-1910-3p, hsa-miR-548p, hsa-miR-4292, hsa-miR-3974, hsa-miR-4510, hsa-miR-1825, hsa-miR-34b-3p, hsa-miR-24-3p, hsa-miR-6501-5p, hsa-miR-3187-3p, hsa-miR-4436a, hsa-miR-362-5p, hsa-miR-6799-5p, hsa-miR-223-5p,
hsa-miR-562, hsa-miR-181c-5p, hsa-miR-6867-3p, hsa-miR-4525, hsa-miR-2116-3p, hsa-miR-4287, hsa-miR-548x-5p, hsa-miR-6879-5p, hsa-miR-197-3p, hsa-miR-6795-3p, hsa-miR-6511a-5p, hsa-miR-4746-5p, hsa-miR-6868-3p, hsa-miR-548e-5p, hsa-miR-6824-3p, hsa-miR-181b-5p, hsa-miR-651-3p, hsa-miR-375-3p, hsa-miR-203b-3p, hsa-miR-515-5p, hsa-miR-494-3p, hsa-miR-6864-3p, hsa-miR-3190-5p, hsa-miR-3621, hsa-miR-1224-3p,
hsa-miR-30d-5p, hsa-miR-539-5p, hsa-miR-5688, hsa-miR-19a-3p, hsa-miR-188-5p, hsa-miR-6889-5p, hsa-miR-6751-3p, hsa-miR-133a-3p, hsa-miR-148a-3p, hsa-miR-6881-3p, hsa-miR-365b-3p, hsa-miR-150-3p, hsa-miR-567, hsa-miR-3928-3p, hsa-miR-3617-5p, hsa-miR-6511b-5p, hsa-miR-3135a, hsa-miR-130b-3p, hsa-miR-5693, hsa-miR-4458, hsa-miR-4749-5p, hsa-miR-3138, hsa-miR-500b-5p, hsa-miR-153-3p, hsa-miR-372-3p,
hsa-miR-8485, hsa-miR-515-3p, hsa-miR-1256, hsa-miR-99a-5p, hsa-miR-4489, hsa-miR-514a-5p, hsa-miR-499b-3p, hsa-miR-29a-5p, hsa-miR-873-3p, hsa-miR-1289, hsa-miR-4722-5p, hsa-miR-1281, hsa-miR-4709-3p, hsa-miR-6085, hsa-miR-4508, hsa-miR-4781-3p, hsa-miR-382-3p, hsa-miR-339-5p, hsa-miR-888-3p, hsa-miR-4485-5p, hsa-miR-675-5p, hsa-miR-3147, hsa-miR-34a-5p, hsa-miR-6890-3p, hsa-miR-568,
hsa-miR-424-3p, hsa-miR-378a-3p, hsa-miR-330-5p, hsa-miR-6771-3p, hsa-miR-7106-5p, hsa-miR-106b-5p, hsa-miR-4701-5p, hsa-miR-138-5p, hsa-miR-4258, hsa-miR-6868-5p, hsa-miR-5093, hsa-miR-3680-3p, hsa-miR-15a-5p, hsa-miR-1266-3p, hsa-miR-6771-5p, hsa-miR-501-3p, hsa-miR-6848-3p, hsa-miR-449b-3p, hsa-miR-766-3p, hsa-miR-216a-3p, hsa-miR-147a, hsa-miR-5589-5p, hsa-miR-6818-3p, hsa-miR-588, hsa-miR-92b-3p,
hsa-miR-762, hsa-miR-3148, hsa-miR-4637, hsa-miR-520h, hsa-miR-1275, hsa-miR-4433a-5p, hsa-miR-3185, hsa-miR-3660, hsa-miR-6832-3p, hsa-miR-557, hsa-miR-5787, hsa-miR-149-3p, hsa-miR-5587-3p, hsa-let-7i-5p, hsa-miR-2110, hsa-miR-940, hsa-miR-3171, hsa-miR-550a-5p, hsa-miR-6726-5p, hsa-miR-208b-3p, hsa-miR-4671-3p, hsa-miR-4498, hsa-miR-5583-5p, hsa-miR-518c-5p, hsa-miR-3129-3p,
hsa-miR-4747-3p, hsa-miR-1292-3p, hsa-miR-4325, hsa-let-7c-5p, hsa-miR-885-3p, hsa-miR-3929, hsa-miR-4775, hsa-miR-6746-5p, hsa-miR-6821-3p, hsa-miR-7111-3p, hsa-miR-145-5p, hsa-miR-5006-3p, hsa-miR-6830-5p, hsa-miR-6827-5p, hsa-miR-548g-5p, hsa-miR-5584-5p, hsa-miR-331-3p, hsa-miR-378c, hsa-miR-4668-5p, hsa-miR-30e-5p, hsa-miR-3126-3p, hsa-miR-6779-5p, hsa-miR-4450, hsa-miR-641, hsa-miR-511-5p,
hsa-miR-126-3p, hsa-miR-5703, hsa-miR-199a-5p, hsa-miR-500a-3p, hsa-miR-154-5p, hsa-miR-3977, hsa-miR-5698, hsa-miR-663a, hsa-miR-6780b-3p, hsa-miR-670-5p, hsa-miR-3622b-3p, hsa-miR-3620-3p, hsa-miR-653-3p, hsa-miR-139-3p, hsa-miR-4695-5p, hsa-miR-6756-3p, hsa-miR-135a-5p, hsa-miR-519d-3p, hsa-miR-4313, hsa-miR-670-3p, hsa-miR-367-3p, hsa-miR-525-3p, hsa-miR-449a, hsa-miR-4793-5p, hsa-miR-124-3p,
hsa-miR-654-5p, hsa-miR-6782-3p, hsa-miR-4476, hsa-miR-532-3p, hsa-miR-5003-3p, hsa-miR-6719-3p, hsa-miR-499a-3p, hsa-miR-874-3p, hsa-miR-744-5p, hsa-miR-4444, hsa-miR-192-5p, hsa-miR-4715-3p, hsa-miR-6893-5p, hsa-miR-6515-5p, hsa-miR-18b-3p, hsa-miR-5571-5p, hsa-miR-4303, hsa-miR-378d, hsa-miR-181b-3p, hsa-miR-548t-5p, hsa-miR-6770-5p, hsa-miR-550a-3-5p, hsa-miR-650, hsa-let-7b-5p, hsa-miR-4674,
hsa-miR-764, hsa-miR-542-3p, hsa-miR-3679-3p, hsa-miR-30d-3p, hsa-miR-4486, hsa-miR-128-3p, hsa-miR-614, hsa-miR-554, hsa-miR-593-3p, hsa-miR-378a-5p, hsa-miR-30e-3p, hsa-miR-7851-3p, hsa-miR-1225-3p, hsa-miR-6847-5p, hsa-miR-4330, hsa-miR-6782-5p, hsa-miR-302d-3p, hsa-miR-3144-5p, hsa-miR-4539, hsa-miR-548z, hsa-miR-105-5p, hsa-miR-644a, hsa-miR-98-5p, hsa-miR-92a-2-5p, hsa-miR-4635,
hsa-miR-520a-3p, hsa-miR-6741-3p, hsa-miR-6888-5p, hsa-miR-1827, hsa-miR-4770, hsa-miR-190a-3p, hsa-miR-3665, hsa-miR-4499, hsa-miR-432-5p, hsa-miR-1296-3p, hsa-miR-181a-2-3p, hsa-miR-194-3p, hsa-miR-637, hsa-miR-1237-3p, hsa-miR-4758-3p, hsa-miR-6873-5p, hsa-miR-6764-3p, hsa-miR-3194-3p, hsa-miR-621, hsa-miR-450b-5p, hsa-miR-4744, hsa-miR-22-3p, hsa-miR-6513-5p, hsa-miR-4724-5p, hsa-miR-548as-3p,
hsa-miR-4309, hsa-miR-6722-3p, hsa-miR-432-3p, hsa-let-7f-5p, hsa-miR-615-3p, hsa-miR-3668, hsa-miR-490-3p, hsa-miR-21-5p, hsa-miR-4644, hsa-miR-939-5p, hsa-miR-548av-3p, hsa-miR-619-5p, hsa-miR-6866-3p, hsa-miR-9-3p, hsa-miR-1321, hsa-miR-4712-3p, hsa-miR-1301-5p, hsa-miR-4684-5p, hsa-miR-922, hsa-miR-873-5p, hsa-miR-4257, hsa-miR-4454, hsa-miR-3975, hsa-miR-383-3p, hsa-miR-3926,
hsa-miR-3616-3p, hsa-miR-4652-3p, hsa-miR-20a-5p, hsa-miR-21-3p, hsa-miR-4316, hsa-miR-8078, hsa-miR-6828-5p, hsa-miR-4441, hsa-miR-4294, hsa-miR-422a, hsa-miR-4468, hsa-miR-378b, hsa-miR-5090, hsa-miR-25-5p, hsa-miR-4667-5p, hsa-miR-329-5p, hsa-miR-6752-5p, hsa-miR-495-3p, hsa-miR-455-5p, hsa-miR-1253, hsa-miR-6748-3p, hsa-miR-320a-3p, hsa-miR-4710, hsa-miR-200c-3p, hsa-miR-4784,
hsa-miR-186-3p, hsa-miR-6831-5p, hsa-miR-6784-5p, hsa-miR-623, hsa-miR-603, hsa-miR-3943, hsa-miR-548an, hsa-miR-4310, hsa-miR-335-3p, hsa-miR-548ah-3p, hsa-miR-150-5p, hsa-miR-3127-5p, hsa-let-7d-5p, hsa-miR-6870-3p, hsa-miR-4259, hsa-miR-323a-3p, hsa-miR-541-5p, hsa-miR-4722-3p, hsa-miR-302c-3p, hsa-miR-3191-5p, hsa-miR-204-5p, hsa-miR-510-5p, hsa-miR-125a-3p, hsa-miR-4466, hsa-miR-887-5p,
hsa-miR-548x-3p, hsa-miR-509-3p, hsa-miR-27b-3p, hsa-miR-5010-5p, hsa-miR-27b-5p, hsa-miR-3680-5p, hsa-miR-4795-5p, hsa-miR-6887-5p, hsa-miR-33a-3p, hsa-miR-4753-3p, hsa-miR-4799-3p, hsa-miR-3914, hsa-miR-1910-5p, hsa-miR-4435, hsa-miR-4423-5p, hsa-miR-3667-3p, hsa-miR-297, hsa-miR-324-5p, hsa-miR-7161-5p, hsa-miR-4717-5p, hsa-miR-4262, hsa-miR-3663-5p, hsa-miR-103a-3p, hsa-miR-4762-5p, hsa-miR-593-5p,
hsa-miR-661, hsa-miR-483-3p, hsa-miR-30a-5p, hsa-miR-1207-5p, hsa-miR-7854-3p, hsa-miR-4799-5p, hsa-miR-4707-3p, hsa-miR-1270, hsa-miR-5100, hsa-miR-8055, hsa-miR-182-5p, hsa-miR-3978, hsa-miR-6861-3p, hsa-miR-4307, hsa-miR-6743-3p, hsa-miR-374a-5p, hsa-miR-4256, hsa-miR-3189-5p, hsa-miR-7113-3p, hsa-miR-6823-5p, hsa-miR-370-3p, hsa-miR-1255a, hsa-miR-4731-3p, hsa-miR-4726-5p, hsa-miR-6817-3p,
hsa-miR-642a-5p, hsa-miR-4761-5p, hsa-miR-6843-3p, hsa-miR-1260b, hsa-miR-6875-3p, hsa-miR-181b-2-3p, hsa-miR-1264, hsa-miR-4265, hsa-miR-520g-3p, hsa-miR-92a-3p, hsa-miR-4534, hsa-miR-556-5p, hsa-miR-4689, hsa-miR-6795-5p, hsa-miR-7846-3p, hsa-miR-6129, hsa-miR-615-5p, hsa-miR-1228-3p, hsa-miR-548f-3p, hsa-miR-889-3p, hsa-miR-4642, hsa-miR-6876-5p, hsa-miR-4455, hsa-miR-3910, hsa-miR-5699-3p,
hsa-miR-5582-3p, hsa-miR-4691-5p, hsa-miR-4420, hsa-miR-500a-5p, hsa-miR-2355-5p, hsa-miR-760, hsa-miR-489-3p, hsa-miR-3202, hsa-miR-4638-3p, hsa-miR-655-5p, hsa-miR-3182, hsa-miR-4640-5p, hsa-miR-6127, hsa-miR-6754-3p, hsa-miR-6799-3p, hsa-miR-6826-3p, hsa-miR-221-3p, hsa-miR-6822-3p, hsa-miR-1306-5p, hsa-miR-6775-5p, hsa-miR-527, hsa-miR-3667-5p, hsa-miR-6089, hsa-miR-8085, hsa-miR-186-5p,
hsa-miR-20b-3p, hsa-miR-3689a-3p, hsa-miR-7110-5p, hsa-miR-18a-3p, hsa-miR-4706, hsa-miR-548e-3p, hsa-miR-369-3p, hsa-miR-3650, hsa-miR-7847-3p, hsa-miR-1343-5p, hsa-miR-4276, hsa-miR-6875-5p, hsa-miR-579-3p, hsa-miR-3672, hsa-miR-34c-5p, hsa-miR-4484, hsa-miR-30c-5p, hsa-miR-513a-5p, hsa-miR-371b-5p, hsa-miR-5011-5p, hsa-miR-512-3p, hsa-miR-7703, hsa-miR-548h-3p, hsa-miR-4302, hsa-miR-548ah-5p,
hsa-miR-5588-5p, hsa-miR-636, hsa-miR-510-3p, hsa-miR-26a-5p, hsa-miR-6083, hsa-miR-4293, hsa-miR-520f-3p, hsa-miR-4492, hsa-miR-7848-3p, hsa-miR-6507-3p, hsa-miR-125a-5p, hsa-miR-4779, hsa-miR-6769b-3p, hsa-miR-7157-5p, hsa-miR-4766-5p, hsa-miR-4739, hsa-miR-5196-5p, hsa-miR-6516-5p, hsa-miR-219a-5p, hsa-miR-4469, hsa-miR-6769a-3p, hsa-miR-6745, hsa-miR-363-3p, hsa-miR-378i, hsa-miR-548aj-5p,
hsa-miR-106a-3p, hsa-miR-4319, hsa-miR-7-2-3p, hsa-miR-3065-3p, hsa-miR-7843-5p, hsa-miR-335-5p, hsa-miR-5702, hsa-miR-576-5p, hsa-miR-15b-5p, hsa-miR-6072, hsa-miR-1251-3p, hsa-miR-5682, hsa-miR-4277, hsa-miR-6822-5p, hsa-miR-9500, hsa-miR-3142, hsa-miR-3140-3p, hsa-miR-507, hsa-miR-6801-5p, hsa-miR-134-5p, hsa-miR-658, hsa-miR-6760-5p, hsa-miR-4433b-5p, hsa-miR-184, hsa-miR-199a-3p,
hsa-miR-5687, hsa-miR-6859-5p, hsa-miR-765, hsa-miR-8089, hsa-miR-2276-3p, hsa-miR-3942-3p, hsa-miR-6842-5p, hsa-miR-6895-3p, hsa-miR-6857-3p, hsa-miR-373-5p, hsa-miR-676-3p, hsa-miR-4446-5p, hsa-miR-223-3p, hsa-miR-4263, hsa-miR-6891-3p, hsa-miR-6797-5p, hsa-miR-625-3p, hsa-miR-6889-3p, hsa-miR-1199-5p, hsa-miR-6829-5p, hsa-miR-4753-5p, hsa-miR-4786-3p, hsa-miR-3136-5p, hsa-miR-3605-5p, hsa-miR-3622a-3p,
hsa-miR-4763-3p, hsa-miR-509-3-5p, hsa-miR-4742-5p, hsa-miR-5691, hsa-miR-3187-5p, hsa-miR-302e, hsa-miR-152-3p, hsa-miR-6886-3p, hsa-miR-4798-5p, hsa-miR-302b-3p, hsa-miR-548az-3p, hsa-miR-4685-3p, hsa-miR-6763-5p, hsa-miR-361-3p, hsa-miR-4716-5p, hsa-miR-4649-5p, hsa-miR-1307-3p, hsa-miR-497-5p, hsa-miR-372-5p, hsa-miR-6867-5p, hsa-miR-3924, hsa-let-7a-5p, hsa-miR-3150a-3p, hsa-miR-3944-5p, hsa-miR-27a-5p,
hsa-miR-199b-5p, hsa-miR-376c-3p, hsa-miR-6765-3p, hsa-miR-326, hsa-miR-6790-3p, hsa-miR-6845-5p, hsa-miR-1285-3p, hsa-miR-1305, hsa-miR-3122, hsa-miR-4720-5p, hsa-miR-513c-3p, hsa-miR-4509, hsa-miR-6134, hsa-miR-5591-5p, hsa-miR-6743-5p, hsa-miR-10b-5p, hsa-miR-608, hsa-miR-3183, hsa-miR-3130-3p, hsa-miR-1322, hsa-miR-181d-5p, hsa-miR-6737-3p, hsa-miR-1298-3p, hsa-miR-3606-3p, hsa-miR-4801,
hsa-miR-7157-3p, hsa-miR-3620-5p, hsa-miR-136-5p, hsa-miR-7977, hsa-miR-185-3p, hsa-miR-549a-3p, hsa-miR-526b-3p, hsa-miR-7-1-3p, hsa-miR-146a-5p, hsa-miR-6852-3p, hsa-miR-6727-3p, hsa-miR-30b-5p, hsa-miR-6811-5p, hsa-miR-4659b-3p, hsa-miR-5000-3p, hsa-miR-301a-3p, hsa-miR-6787-5p, hsa-miR-214-5p, hsa-miR-5006-5p, hsa-miR-5189-5p, hsa-miR-4638-5p, hsa-miR-3161, hsa-miR-7-5p, hsa-miR-7976, hsa-miR-3127-3p,
hsa-miR-6836-5p, hsa-miR-1178-3p, hsa-miR-8064, hsa-miR-4747-5p, hsa-miR-3909, hsa-miR-769-5p, hsa-miR-1913, hsa-miR-1908-5p, hsa-miR-584-5p, hsa-miR-6837-3p, hsa-miR-6506-5p, hsa-miR-4793-3p, hsa-miR-1238-3p, hsa-miR-4668-3p, hsa-miR-665, hsa-miR-2114-5p, hsa-miR-4723-5p, hsa-miR-5697, hsa-miR-548aw, hsa-miR-3198, hsa-miR-7106-3p, hsa-miR-148b-3p, hsa-miR-6732-5p, hsa-miR-1468-3p, hsa-miR-6858-3p,
hsa-miR-3064-3p, hsa-miR-363-5p, hsa-miR-6806-5p, hsa-miR-3125, hsa-miR-5008-3p, hsa-miR-1255b-5p, hsa-miR-30b-3p, hsa-miR-6788-5p, hsa-miR-6132, hsa-miR-505-3p, hsa-miR-3192-5p, hsa-miR-106a-5p, hsa-miR-500b-3p, hsa-miR-4680-5p, hsa-miR-122-5p, hsa-miR-541-3p, hsa-miR-6887-3p, hsa-miR-6715a-3p, hsa-miR-520c-3p, hsa-miR-4762-3p, hsa-miR-5197-3p, hsa-miR-4723-3p, hsa-miR-6721-5p, hsa-miR-1324, hsa-miR-141-5p,
hsa-miR-1343-3p, hsa-miR-486-3p, hsa-miR-92a-1-5p, hsa-miR-659-5p, hsa-miR-6081, hsa-miR-938, hsa-miR-5683, hsa-miR-6777-5p, hsa-miR-4254, hsa-miR-6734-3p, hsa-miR-6086, hsa-miR-4285, hsa-miR-6838-5p, hsa-miR-410-3p, hsa-miR-6783-3p, hsa-miR-2467-3p, hsa-miR-191-5p, hsa-miR-298, hsa-miR-195-5p, hsa-miR-484, hsa-miR-7160-5p, hsa-miR-4418, hsa-miR-1972, hsa-miR-3135b, hsa-miR-3927-3p,
hsa-miR-4434, hsa-miR-6720-3p, hsa-miR-744-3p, hsa-miR-520e-3p, hsa-miR-654-3p, hsa-miR-6785-5p, hsa-miR-6857-5p, hsa-miR-32-5p, hsa-miR-3935, hsa-miR-1267, hsa-miR-499a-5p, hsa-miR-6834-5p, hsa-miR-3118, hsa-miR-196b-5p, hsa-miR-7110-3p, hsa-miR-3191-3p, hsa-miR-599, hsa-miR-6756-5p, hsa-miR-4647, hsa-miR-4425, hsa-miR-574-5p, hsa-miR-4764-5p, hsa-miR-653-5p, hsa-miR-943, hsa-miR-629-3p,
hsa-miR-504-5p, hsa-miR-548o-3p, hsa-miR-1301-3p, hsa-miR-548ae-3p, hsa-miR-3915, hsa-miR-548ac, hsa-miR-4317, hsa-miR-412-3p, hsa-miR-6883-5p, hsa-let-7g-5p, hsa-miR-660-3p, hsa-miR-1245b-3p, hsa-miR-6754-5p, hsa-miR-3614-5p, hsa-miR-6794-3p, hsa-miR-7109-5p, hsa-miR-196a-3p, hsa-miR-6810-5p, hsa-miR-3616-5p, hsa-miR-585-5p, hsa-miR-4646-3p, hsa-miR-518a-5p, hsa-miR-4796-3p, hsa-miR-7113-5p, hsa-miR-508-5p,
hsa-miR-590-3p, hsa-miR-5197-5p, hsa-miR-3671, hsa-miR-6805-3p, hsa-miR-3666, hsa-miR-620, hsa-miR-4282, hsa-miR-520d-3p, hsa-miR-607, hsa-miR-1909-3p, hsa-miR-6818-5p, hsa-miR-6502-5p, hsa-miR-6813-5p, hsa-miR-5695, hsa-miR-17-3p, hsa-miR-3689b-3p, hsa-miR-4662b, hsa-miR-5190, hsa-miR-376a-3p, hsa-miR-25-3p, hsa-miR-3074-3p, hsa-miR-146a-3p, hsa-miR-4704-5p, hsa-miR-1286, hsa-miR-4472,
hsa-miR-3184-5p, hsa-miR-192-3p, hsa-miR-6841-3p, hsa-miR-3622b-5p, hsa-miR-4655-5p, hsa-miR-6860, hsa-miR-4760-3p, hsa-miR-6870-5p, hsa-miR-10a-5p, hsa-miR-4430, hsa-miR-4709-5p, hsa-miR-423-5p, hsa-miR-6776-3p, hsa-miR-4421, hsa-miR-1914-5p, hsa-miR-4288, hsa-miR-4295, hsa-miR-6130, hsa-miR-625-5p, hsa-miR-4714-5p, hsa-miR-4505, hsa-miR-377-3p, hsa-miR-450a-2-3p, hsa-miR-4707-5p, hsa-miR-6894-5p,
hsa-miR-1271-5p, hsa-miR-6750-5p, hsa-miR-218-5p, hsa-miR-634, hsa-miR-4802-3p, hsa-miR-4708-5p, hsa-miR-4500, hsa-miR-580-3p, hsa-miR-5588-3p, hsa-miR-6852-5p, hsa-miR-146b-3p, hsa-miR-4252, hsa-miR-3146, hsa-miR-4433a-3p, hsa-miR-6731-5p, hsa-miR-378f, hsa-miR-6766-5p, hsa-miR-212-5p, hsa-miR-3173-5p, hsa-miR-200b-3p, hsa-miR-4731-5p, hsa-miR-499b-5p, hsa-miR-1271-3p, hsa-miR-1587, hsa-miR-452-3p,
hsa-miR-193b-3p, hsa-miR-376a-2-5p, hsa-miR-4423-3p, hsa-miR-9-5p, hsa-miR-100-5p, hsa-miR-374b-5p, hsa-miR-1228-5p, hsa-miR-6088, hsa-miR-30c-2-3p, hsa-miR-519e-5p, hsa-miR-6133, hsa-miR-6729-5p, hsa-miR-152-5p, hsa-miR-488-5p, hsa-miR-6792-3p, hsa-miR-5089-5p, hsa-miR-6879-3p, hsa-miR-454-3p, hsa-miR-6735-5p, hsa-miR-7152-5p, hsa-miR-301b-3p, hsa-miR-506-5p, hsa-miR-4688, hsa-miR-4271, hsa-miR-181a-5p,
hsa-miR-1229-3p, hsa-miR-890, hsa-miR-3678-3p, hsa-miR-4713-5p, hsa-miR-548at-3p, hsa-miR-4650-5p, hsa-miR-939-3p, hsa-miR-3179, hsa-miR-6830-3p, hsa-miR-708-5p, hsa-miR-632, hsa-miR-136-3p, hsa-miR-6732-3p, hsa-miR-3689c, hsa-miR-544a, hsa-miR-6763-3p, hsa-miR-377-5p, hsa-miR-4535, hsa-miR-299-5p, hsa-miR-6873-3p, hsa-miR-4763-5p, hsa-miR-5692a, hsa-miR-4290, hsa-miR-4757-3p, hsa-miR-4452,
hsa-miR-1249-5p, hsa-miR-6855-3p, hsa-miR-3612, hsa-miR-215-3p, hsa-miR-149-5p, hsa-miR-4683, hsa-miR-622

microRNA set: calmodulin binding (GO:0005516)
